Organism: Homo sapiens
Source: DisGeNET, all sources
Class: Neoplastic Process

Score 0.1 to 0.3 (3):
- ALK (ALK receptor tyrosine kinase)
- TNFRSF8 (TNF receptor superfamily member 8)
- NPM1 (nucleophosmin 1)

Score below 0.1, mostly text-mined (127):
ACVRL1, STAT3, SLPI, TP53, CDKN1B, CD274, BCL3, IRF4, JUNB, KIT, TNF, ATIC, CDKN2A, CCR3, COL15A1, JAK3, JUN, LGALS1, MCL1, MSN, MYC, NTRK1, CLIP1, TP63, CIB1,
MAGEH1, BATF3, AKT1, ANPEP, BIRC2, BIRC3, FAS, CCND1, BCL2, BRAF, BSG, CALM2, CAPG, MS4A1, CDK6, CDKN1A, CDKN2B, CEBPB, CLU, CCR8, MAPK14, CSF1R, CTNNB1, DPP4, EGFR,
ETFA, ETS1, EZH2, PTK2B, FOXO3, FLT3, FOS, FOSB, CXCR3, GRB2, IFNG, IGF1, IGH, IL1R1, IL2RA, IL5, IL10, IL17A, INSR, ISG20, JUND, MCC, CD46, MUC1, MYH9,
NCAM1, NFATC1, NOS1, NOS2, PAEP, PDCD1, PDGFRA, SERPINA1, PKM, MAPK3, MAPK8, PTBP1, PTPN6, RAG1, RAG2, RPE65, S100A10, CCL5, CCL11, ST6GAL1, SOAT1, STAT1, TIMP1, TPM3, TRAF1,
UVRAG, YY1, COIL, NR0B2, IL18R1, NRP1, CFLAR, BCL10, SOCS3, PDLIM7, BCL2L11, EBI3, TFG, CKAP4, IL22, KRT20, DUSP22, SLC12A9, WDR48, PDLIM2, PDCD1LG2, TCHHL1, RPTN, HRNR, MIR155,
MIR135B, LINC01013

Disease: Childhood Anaplastic Large Cell Lymphoma
UMLS: C1332942
